Regulon: WRKY71 binding targets (part 1 of 2)
Species: Arabidopsis thaliana
Database: Plant Cistrome DAP-seq (O'Malley et al. 2016)
Family: WRKY
Product: WRKY DNA-binding protein 71
GEO sample: GSM1925732
Assay: DAP-seq on native, methylated leaf genomic DNA
Peaks: 9533
Target rule: peak summit from 1,000 bp upstream to 200 bp downstream of the gene start

Genes with a peak near their start (3696):
AT2G30650, MPK11, AT1G33420, GRL, PUB13, AT2G23200, UGT76C2, AT2G41750, AT2G25870, SYP112, AT4G02410, BXL3, NTRC, AT5G64420, AT5G25440, MEE16, AT1G62301, AT2G43690, CYP705A22, AT2G47380, AT3G53235, AT3G61898, AT1G31175, PPC2, nPAP,
AT4G16090, AT1G07473, PGGT-I, LPPepsilon2, AT5G06480, DAF1, AT3G16120, CRK26, AT1G68330, AT4G01895, AT5G55350, AT5G51270, AT3G16117, AT3G49410, scpl6, AT1G26420, NIP3;1, ULP1A, AT5G01350, AT2G39210, RLP52, AT1G11500, AT2G30890, HB-7, MED6,
AT5G19290, AT4G36197, SAC8, AT5G40680, AT4G23470, AT2G32295, AT3G52742, RLP46, AT1G08050, AT1G18382, RLP27, AT2G33780, AT2G39530, SPY, AT5G59700, NPC1, AT3G18560, AT5G06660, AT4G14390, PHS1, AT3G50020, HB24, PGLP2, MES14, AT5G01570,
AT2G44380, AT1G15760, PAT1, CRK36, SPL, AT1G72580, AT3G24510, AT4G02660, FUS3, AT5G62260, AT4G19645, AT5G25170, AT4G27220, ABCI12, AT2G14835, AT3G15358, AT5G47400, AT4G29050, SK 11, AT4G28160, AT3G57280, MLP328, AT3G59470, NAC052, PIRL2,
AT5G51800, PRA1.G2, AT1G35340, SCRL21, AT5G38600, AT2G46915, AT1G27695, AT1G61460, PPX2, AT1G10180, AT1G75710, AT2G14290, ARO4, AT1G51860, YLS7, AT3G18930, AT1G30910, AT2G46000, CYT1, AT1G72590, AT4G30150, AT5G47260, CYP705A33, RKD4, AT2G21840,
AT2G31345, AT3G02250, SHB1, AT5G16170, AT1G17850, G3Pp3, PER64, MIPS1, AT5G57750, AOC3, AT1G55535, AT3G15357, PEX11A, AT3G49350, AT2G29520, UBC33, AT2G31990, AT5G11970, AT4G30490, CRK11, AT5G08520, TUB2, AT3G22053, AT4G16840, AT4G34150,
AT1G53370, AT1G11185, BOB1, PP2-B1, PYL3, AT1G45231, AT2G33890, AT1G79170, WRKY30, EXPA25, AT1G68940, AT3G59052, AT2G23700, AT5G63168, AT4G32870, AT5G47380, AT4G33820, AT1G61470, AT5G51400, AT1G64840, AT3G50860, LCR60, AT1G14455, XRCC4, AT1G28950,
GSTU8, AT4G16510, AT1G06980, MGT7, ACR7, AT4G23610, GMII, AT5G50220, P4H5, AT4G33060, AT3G29033, AT4G00200, EXO70F1, DMP1, AT4G11355, AT3G13880, AT2G15555, AT4G18465, AT5G46960, MIR870, AT5G49525, MYA2, MLP34, AT1G54240, NP1,
AT5G05190, AT3G47550, AT5G39490, AT2G30032, AT2G28620, AT4G10320, AT1G19485, AT1G28860, AT4G40011, AT2G47010, TBL21, HB17, AT5G05598, RPL4, AT5G64710, AT5G19230, MRPL11, AT1G26930, AT4G32630, AT3G13335, PAO3, RHS19, AT1G12070, AT5G66070, AT1G03650,
AT1G30780, AT4G37550, AT2G32910, AT4G02405, AT1G61910, AT5G62420, SVB, XRI1, AT5G21070, WRKY55, PSRP3/1, AT3G57630, AT3G22060, MPK17, AT3G19615, ABR1, KAT3, AT5G48420, CUC3, ENT4, WRKY35, AT1G48200, SP1L3, AT1G67310, AT5G63500,
AT2G04046, AT3G48205, AT4G16710, AT1G64680, AT5G39580, AT3G63360, AT4G29260, NAI2, AT3G03000, AT4G19520, AT5G51300, ATGLR1.2, KUP7, AT2G32170, AT1G78530, AT1G14600, AT5G38610, SCL13, AT1G49000, AT2G26050, AT1G28390, AT1G71910, AT2G36325, AT3G29000, AT5G57230,
AT3G57400, AT2G22650, PAP6, COBL7, AGD4, AT3G13437, AT1G64910, AT1G28750, AT1G70250, AT3G45080, AT3G45690, AT2G20780, AT3G59320, AT4G25020, ATE1, UGT72B3, AT5G54460, HAT3, AT4G02650, AKINBETA1, AT5G05400, AT1G34320, AT2G43620, HMA5, RKP,
FEZ, AT2G04378, GGPS4, ACLA-3, XBAT34, AT4G14815, AT1G45242, AT4G32924, AT2G34670, AT5G25040, AT5G58920, AT3G10200, AME3, LECRKA4.2, AT3G19790, AT5G41675, ABCG42, ETG1, SLK3, WRKY9, AT1G07175, AT3G09030, CW9, LSM3A, GH9B17,
AT1G26130, AT1G32720, AT3G61113, PDV2, AT5G21090, AT4G02210, AT4G24160, CLE44, AT2G34330, AT1G15030, PUB14, CLE17, AT4G19460, CKX4, AT1G12500, PEPKR1, HSP70T-2, AT1G73020, AT5G25920, MPK2, AGP11, PIRL6, AT4G37100, AT2G41640, AT2G44090,
AT5G41170, AT5G52820, AT2G02410, WAVE5, PRD3, AT2G05160, AT2G43630, SUC8, AT1G23790, AT1G10050, AT1G05020, AT4G27840, AT1G51820, AT2G17760, AT2G24170, AT5G01732, URE, AT1G63230, AT1G23830, TFL1, AT1G74440, AT4G30380, AT3G20270, EPC1, AT3G57700,
AT1G22403, AT1G75210, AT1G15530, AT1G74300, AT5G06450, AT3G54460, AT3G01472, APO3, AT4G20000, AT3G48080, AT3G49200, AT1G08360, AT3G18280, CAX4, AT3G28480, AT5G40080, AT3G05725, AT2G43780, AT3G48209, TH1, CYSC1, AT2G30766, PTI1-4, AT1G67930, TAS1C,
MTM2, AUG1, AT1G57906, AT1G07728, AT4G11655, AT3G20920, AT3G46850, UGT85A2, AT5G19172, AT2G31540, WAVH2, AT5G66600, ENODL17, BGAL17, AT2G27660, AT2G24620, AT1G69790, EIF4B1, AT5G51180, AT1G10682, AT4G37030, AT5G25820, PP2-B13, AT1G28250, ABCC11,
AT2G29600, AT3G19663, AT5G61550, AT3G45093, NPY5, AT5G66790, AT1G28850, CHIA, AT5G40981, AT5G55460, PRR1, AT5G51380, AT4G34170, SWEET2, AT3G61770, RABA4a, SOFL1, AT5G41550, AT1G07160, AT1G10140, MEK1, SEC14, AT4G34420, AT1G11490, AT5G67630,
AT1G04171, DRB3, AT4G24840, AT5G22560, MTP11, FBH1, EDA3, AT2G44820, PDIL1-2, AKR4C10, AT1G27480, AT2G46150, AT1G06923, AT1G53163, AP2, AT1G28940, bHLH34, AT5G37230, AT5G49580, AT5G28823, AT4G22030, AT4G09850, AT5G65260, AT1G19860, SOG1,
TYRDC, AT1G52191, CIPK22, EMB3147, AT2G18420, AT2G14900, AT4G08450, LOG4, AT1G55830, LCR36, AT4G10170, AT2G39415, AT1G07485, BIN2, PERK9, DL1, AT2G44220, AT1G16930, HVA22C, AT5G05090, CAD6, CIPK16, SWP, AT3G04330, AT4G35720,
AAP6, PDE337, AT5G61260, AT1G30630, GLIP5, AT1G62270, ACX1, AT2G15327, AT3G16712, TAG1, AT3G16175, IAA14, AT1G33612, GGP3, AT3G58720, AT4G11300, AT1G26100, UBP20, AT4G14805, MCM2, AT1G67620, HCEF1, AT1G67635, AT1G69030, AT5G60260,
AT5G49680, AT3G51440, GAUT6, ZWI, AT5G57720, AT4G24780, OPT1, AT1G28800, PEX19-1, CRR22, AT1G33170, AT1G22810, iPGAM1, RRS1, AT3G59670, WAG1, AT2G22942, GOS11, SCAR4, AT1G52780, AT1G45240, AT3G47090, AT5G07150, AT3G10195, CRL2,
AT3G26080, ENODL5, AT3G13500, HSP17.6A, AT5G24040, AT5G44575, AT5G56960, HB-1, BLH11, AT5G38270, PANK2, AT1G53325, NAC062, PYD2, AT3G03920, AT1G56540, AT1G75163, AT4G33160, AT5G66910, AT2G22580, TAFII15, PHT4;3, AT1G12760, AT4G01700, ARF8,
UBP24, PANK1, AT1G74780, AT1G02490, CPK32, AT1G44020, AT2G29065, CCB4, MYB37, AT5G44380, TSBtype2, AT5G47390, AT1G07940, AT3G02840, AT2G46170, BAM7, AT3G21980, RALFL18, MIR169e, PSK1, AT2G32090, CYP86A2, AT5G11090, AT1G72870, PERK15,
AT2G04925, AT1G26380, BASS2, LEA14, NDT1, AT4G34280, AT1G18485, AT5G10400, AT5G05430, AT1G07476, AT3G12910, AT1G48070, FRS4, AT3G14140, CML37, NAC044, AT1G64830, AT3G48070, AT3G05350, BPS3, MAPKKK5, AT5G02920, AT5G63200, AT5G25770, AT1G17860,
AT3G33187, NAC042, ATMDAR2, UF3GT, PHT4;6, ARR6, AT1G18850, MEE14, AT4G23720, AT2G38255, AT5G13890, PAP7, AT1G11240, CDL1, AT1G79130, DEL3, AT4G11690, SAC3B, CNGC11, PROPEP3, AT4G28350, AT2G02060, AT5G37480, PDE334, AT4G31460,
AT2G23530, AT3G29010, AT4G18840, AT5G04760, CRK10, OFP8, AT1G76640, AT2G01023, MYB23, AT2G36026, CHX9, AT5MAT, VIK, AT4G00810, AT1G34750, AT2G33850, AT2G15170, AT2G37190, AT4G38780, AT1G60970, AT3G22510, AT3G09830, AT1G03030, AT1G69570, ASL1,
AT2G01410, AT4G17280, AT1G47400, AT1G69520, AT4G09784, AT1G76440, AT5G63340, AT1G15757, SS3, AT5G25930, AT4G22305, AMY1, AT2G33710, AT5G44730, AT1G48640, AT1G54450, AT3G04220, ABCB11, SLY2, AT2G35790, AT5G54720, AT5G06540, AT5G42010, AT4G20430, NUC-L1,
AT2G30840, GASA4, AT1G48950, AT3G20640, PHT1;3, AT1G65483, AT1G28930, MIR168b, AT5G44470, HRS1, AT1G54890, SGT1A, COS1, AT5G11220, AT5G65166, AT4G32970, AT4G15053, AT1G69450, AT1G19840, RAP2.10, AT3G09010, GAD4, NDF5, AT1G57790, CPK6,
AT1G67340, AT2G14878, AT2G30220, AT4G23860, AT5G54790, AT1G58420, EM1, CNGC8, UBA 2, PSY1R, AT3G43470, NAC032, AT3G12040, AT5G40595, CIPK4, BRM, AT4G14370, AT5G08460, AT3G61825, TOP3A, MIR829, AT5G60615, AT5G14710, GRF7, bZIP43,
AT1G03610, AT2G30940, AT3G52070, ERF15, AT3G46540, AT3G46190, MYB19, AT1G14010, AT2G35658, HAP13, CYP705A6, MIR777, AT5G63900, AT2G39518, AT2G28570, AT1G30757, AT2G05330, GPP1, AT5G61660, AT5G17262, AT1G31220, AT1G34770, AT1G19240, AT4G38790, AT3G24518,
AT4G10220, IWS1, MKS1, AT4G18900, PRL, LECRKA4.3, AT3G57960, AT4G09770, AT3G07200, AT5G55060, APRL5, CYP83B1, SERPIN1, eIFiso4G1, FAH1, AT4G22650, PUB12, LUL3, AT5G11620, AT5G47300, AT4G09560, SD2-5, ATCRT1, AT5G59260, AT5G51340,
AT4G27640, AT5G44574, AT1G06840, MET1, PAB2, WAKL10, AT1G75200, ATBFRUCT1, UBP4, AT1G18720, IRT1, AT4G38545, AT4G18000, AT2G45920, AT5G48730, AT4G36660, QSOX1, PLC9, SYP125, KU70, AGC1.5, AT5G22690, ALF5, AT1G14390, AT3G50270,
AT3G60790, AT2G25735, AGL57, ARF1, AGL91, AT2G36440, AT1G21000, CXE20, AT3G54200, RRP41L, AT2G04860, RPT2a, WRKY42, AT3G06890, AT1G36640, AT3G03280, AT1G31390, AT2G27310, AT2G25410, AT1G64330, AT1G05675, STO, AT1G30700, AT5G38340, AT2G30780,
AT1G22550, AT5G40690, VIP5, AT3G28940, LigB, CRK23, AT5G16210, PEN2, AT2G41550, AT5G41290, APRL7, IQD18, AT4G16180, AT2G36571, RPA70D, AT1G11655, AT5G54062, AT1G49900, ZPR1, ATCS, J3, AT1G48490, AT2G45040, AT1G29740, AT2G39640,
AT3G11420, AT4G09630, CBL1, PSD2, AT5G16940, ENODL22, AT5G06990, AT5G41310, AT2G40995, emb2739, GPCR, AT1G51610, AT3G20430, TIP1, SAE2, MLO14, AT1G09625, IMPA-7, AT1G05170, ILR2, APS3, AT3G61610, CYP705A20, VRN5, AT5G57040,
AT2G31018, AT1G69610, LACS1, AT5G59680, GK-1, PH1, AT1G55265, AT2G32520, AT1G69980, GLR3.3, ADR1, BSK4, AT5G04000, CHX20, AT4G23080, UGT84A1, AT4G08850, AT1G14650, AT3G53270, ERF9, PROT2, HIPL2, AT5G10410, AT1G23100, AT3G52060,
AT1G33880, RGXT2, AT5G07330, CYP705A25, AT5G51730, AT1G72950, AT1G21326, TMM, AT4G14385, PFA-DSP3, EXLA3, IKU2, AT3G28630, AT5G26180, AT5G25080, AT1G74360, RBOHD, CHX27, AT2G20562, AT5G41860, AT5G66670, AT4G36150, LAC17, AT5G37240, AT1G23710,
MUR4, AT1G48970, SKS6, AT4G03230, AT3G04360, AT5G45240, AT5G47980, OVA5, AT3G46170, BAK1, AT3G61820, BAP2, AT3G43240, HWI1, AT3G63050, BZIP60, ATB' GAMMA, CPK30, RPK1, RAPTOR2, AT5G38212, AT3G54680, AT5G04320, HAOX1, AT1G53610,
AT2G19130, AT3G46990, AT4G36500, AT1G73325, AT4G10730, PWP2, OWL1, HVA22G, AT2G44198, OCT2, AT2G44770, AT3G06780, WRKY17, AT2G35208, PES2, AT4G17660, RTL2, AT3G44090, AT2G39040, AT3G08600, RAB8C, AT4G11940, PSF1, CLE43, PUP7,
AT1G59865, BCA6, AT2G37440, MTR4, AT1G15350, AT1G27690, AT4G31650, AT2G02550, NSL1, AT4G32000, CYP721A1, AT3G01329, DGK2, MLO2, TFIIS, AT4G13580, MIR839, CTF2B, ALB1, AT1G34470, AT5G58660, AT3G19430, AT1G30540, AT2G36260, AT5G10460,
RPM1, AT3G15710, AT3G55790, OLI2, AT5G05040, AT1G15885, AT3G22350, AT1G22040, AT3G54740, PAPS3, AT1G49390, CYCA2;3, AT5G01750, NRPB12, AT1G67470, AT1G21670, AT1G63860, AT3G48237, AT5G22270, AT1G11540, EP1, UVH3, AT3G10720, AT4G21700, NUDT5,
PDS3, AT1G63830, AT1G16670, TIM23-3, ZIP2, EXO70H2, AT5G67150, AT5G41660, ATG2, MAP1B, ACO2, S1P, DAR6, PDF2.1, THO7, KAC1, TT2, AT1G33930, AT1G33610, AT4G22850, AT4G36270, AT3G47670, AT4G18110, AT5G23520, MAP65-4,
TCP4, PLL2, AT1G15890, AT1G51350, ckl4, CYP86A4, MKK2, RTL1, AT1G10340, AT1G63580, AT5G44585, AT1G76780, AT5G06970, CYP71B2, RFI2, AT3G50010, SULTR1;2, MAML-4, AT1G30060, MEE39, AlaAT1, AT3G13226, GSA2, EMB2744, WRKY41,
AT4G08691, AT4G23330, AGC2-1, AT2G32030, AT3G55840, BIK1, AT1G47885, APG12B, TIP4;1, AT4G11790, AT4G38060, SEC, AT2G17600, AT3G20380, UXS3, MIR166e, AT1G11925, AT1G68630, AT5G53910, PHT1;1, RHD3, PRX52, AT5G03590, PP2C5, SIZ1,
AT5G06940, PIRL1, PYRB, AT5G54780, AT1G15410, AT2G19010, AT5G48770, AT2G21480, AT3G20260, AT2G44360, AT1G74750, AT1G67920, AT5G47700, AT3G47100, PGSIP7, ALMT12, CAD1, MEA, AT2G46494, CP1, AT3G50650, LHT7, AT4G17765, AT2G28080, DSS1(V),
LETM2, AT2G45850, AT5G39770, AT3G03845, AT5G18180, AT3G03680, RALFL30, AT3G57640, RDH2, AT2G15180, AT5G16870, AT5G61560, AT2G24300, AT1G70200, AT1G56140, AT1G30860, AT1G68110, CAX5, AT3G26610, EDA36, AT4G24320, AT2G05910, AGL95, AT5G55056, AT4G27852,
AT5G38900, EMB2768, DUF6, AT5G41800, LCV3, AT4G21213, AT3G54520, RALFL21, AT1G12380, AT1G65550, LOG3, SBT3.5, AT1G19470, AT2G28770, SEF, AT3G03272, SDH1-2, AT5G01130, AT1G76370, AT3G09330, CRK18, AT3G22430, AT2G43890, AT3G46690, CBSX6,
ULP1B, EDA21, AT5G38310, PUP14, AT4G35985, GalAK, AT3G17225, ChiC, MAP65-1, AT1G25390, AT1G21550, AT3G52170, NAC094, AT5G41740, AT5G38210, BXL1, ISPD, AT4G01960, CID10, AT2G02400, AT4G35987, IRX15-L, AT4G22280, AT1G70100, AT5G48640,
AT1G05700, AT3G59570, AT4G34480, AT5G47740, AT3G26950, ADF11, AT1G69660, AT1G03990, AT4G16400, AT1G76380, PFA-DSP5, NHO1, AT4G22840, NCED4, RLP53, AT1G11040, AT3G08762, AT1G33840, AT1G67820, LOH1, AT5G56350, SULTR1;1, AT4G36210, AT1G78460, AT5G45000,
LOV1, UBP21, AT4G16190, AT2G47820, SRFR1, CCoAOMT1, AT4G39830, AT1G14450, TBL30, AT3G06665, AT5G51160, AT5G05060, GH9B1, TTL3, AT3G01920, VSR6, AT2G33847, AT3G50180, SRF5, CBL7, OSB3, AT3G57480, PSAD-2, WRKY8, FCLY,
ENODL9, NDB4, AT5G52530, GSA1, AT3G44326, AT1G12990, AT1G55700, AT1G11572, AT5G16700, AT1G51645, AT4G22640, AT3G02790, AT4G03460, AT4G39560, MIR399f, HA4, AT2G04740, AT5G60320, AT3G24610, AT5G07360, AT5G41920, emb1974, PAP1, AT2G03810, AT5G45780,
AT2G27320, AT4G34960, AT3G12030, GSO1, VAD1, RLP5, AT5G46510, AT4G38900, AT5G59070, AT4G34270, UBC25, AT3G18170, AT2G31800, RLP20, CES101, CYP82C4, CNI1, AT3G01870, CYP71A21, AT4G17700, BIA1, PSI-P, AT1G12211, LCR59, RLP51,
LOG5, JAZ1, ERO2, AT1G21560, PP2-B6, AT1G15540, MMD1, AT1G76610, AT2G22230, GH3.9, AT1G21928, AT3G61980, UVR8, WOX14, AT5G16140, GGH3, AT5G10660, EMB1290, AT1G15400, AT4G16195, AT4G01245, RGF7, GAMMA-H2AX, LEA3, AT1G71730,
AT3G25600, AT1G52900, LCR21, CHX26, EER4, ACD6, SPD1, AT1G29730, PUB22, AT1G03590, IGMT3, AT5G37490, AT5G39020, RIN3, AT3G06125, CBSX4, AT2G36410, ARFB1B, AT4G16141, AT1G66920, AT2G44400, SCPL19, AT5G40855, SYP73, AT3G27110,
AT4G27620, CYP72A14, AT2G47550, ERD5, AT2G28390, AT3G15480, NPR4, CLV1, AT1G70130, AT3G14880, OPT4, CXE13, CARB, AT1G78780, AT3G10430, LCR40, EDL3, AT1G58070, AT1G61105, AT4G07820, AT4G24231, AT1G74620, ZFHD1, AT3G60540, AT2G34930,
AT5G54860, DREB1A, AT2G45730, AT1G65850, AT5G06360, AT3G22180, AT1G60420, VPS45, AT5G44090, AT1G33475, AT1G08350, SBT5.4, AT5G37474, AT3G48240, CRK38, MAPKKK14, ABCB12, AT1G70420, CB5-E, SAUL1, AT5G12930, AT2G47680, GSTZ1, AT5G65490, AT1G58060,
AT2G40520, AT5G37210, ARFA1E, AT2G17740, AT5G59170, PSK6, AT1G14020, AT3G01400, AT3G61800, AT5G42330, ABCG24, ERF14, SDR3, AT4G20920, YDA, AT3G55780, INT4, AT1G29290, AT5G47730, AT1G73875, AT5G40510, WAKL2, AT1G71691, AT5G19300, AT2G17525,
EXO70H7, AT3G20930, NIP2;1, AT3G61390, GLP5, LBD26, DRIP1, AT2G43760, AT2G25355, AT3G06920, AT1G58390, AT5G46871, PTAC18, AT1G10490, AT1G74448, HMT-1, AT1G11300, WRKY47, EXO70H1, SCPL15, AT4G13968, AT5G25420, AT3G62780, AT5G52800, CK1,
CSN6B, AT3G55672, MYB2, GPAT1, AT1G42980, SERAT2;1, AT1G74150, I-2, AT5G46260, KCS10, CRCK2, AT3G09925, MVD1, AT1G66910, FD3, OBE1, AT1G53350, emb2738, CB5-C, AT5G48130, AT3G47543, CYP71B30P, CYP705A28, AT2G42320, WAKL5,
CTEXP, SRP3, ACA3, AT3G19690, G18F, AT5G60310, AT5G37980, MS2, AT1G73740, AT1G35430, RAD51, AT2G12461, AT3G27416, AT5G51620, AT2G31810, AT1G13750, RGLG2, AT4G23970, FH8, AT3G01630, PFI, AT2G46620, SPX4, AT1G43680, NTMC2T4,
MYB61, AT3G51950, AT4G32390, AT1G65486, AT2G23450, AT5G12340, AT3G54530, AT2G13665, AT2G44920, AT1G11050, AT5G38990, AT2G43590, AT4G11270, AT3G59660, ACBP5, AT5G53990, AT4G17610, AT1G76110, CRCK3, RAP2.9, AT5G47480, LSF1, DRB5, MYB120, AT3G47830,
AT2G32600, AT3G46600, AT2G33960, AT1G48280, AT3G25400, AT2G21850, HB-2, AT5G60530, AT5G65500, FBW2, AT5G46325, AT1G76070, AT5G56610, Pol{lambda}, AT2G24735, AT2G07190, AT3G44718, RGTB2, LAC10, CLE6, AT1G45180, AT2G47200, AT5G11250, AT5G52815, AT1G07170,
AT1G53110, alpha-ADR, WOL, AT3G07195, CXXS1, FLK, AT1G23840, AT2G38550, PEX11D, CHY1, AT5G18590, AT1G20640, AT2G23270, AT1G04430, AT1G76580, AT3G50210, AT1G09176, BSK7, AT2G46690, PEN3, RABA6b, AT3G01513, AT1G52110, AT3G09620, PP2-A7,
CER7, AT1G10190, NDB1, AT4G14280, LECRKA4.1, AT4G31280, AT2G14635, AT1G69150, AT1G26200, ERCC1, AT5G47290, AT3G24750, AT2G45406, PIL1, NCBP, AT5G27490, AT3G17770, AT1G28870, AT5G12300, AT1G73655, AT1G05575, AT5G01440, EXO70B2, AT4G11550, AT3G16300,
AT5G28000, A/N-InvD, AT3G55550, AT2G18560, NTM1, AT1G03982, CPK31, AT4G12090, AT4G14819, AT5G03905, AT5G38020, AT1G48220, AT1G01660, AT1G51850, SDH2-3, AT1G55045, AT2G34400, AT3G48710, AMY2, AT5G62460, MGH3, AT3G21650, AT1G49790, AT5G01670, TLP10,
AT5G64395, AT2G41810, MLO6, SMC6A, AT5G43520, AT5G40348, AT1G76600, GATA14, DABB1, AT2G47210, SIB2, AT5G36925, AT5G47600, AT2G32580, AT3G24490, SRS2, AT3G19610, AT3G59780, AT5G03710, AT1G69250, AT1G77960, AT1G63750, MIR778, AT4G00005, PSK3,
AT2G33970, SDR5, BPEp, FHY3, AT5G64030, BHLH92, HEMG2, FLOT1, AT3G16280, FLS4, AT3G09060, MLO10, AT4G17215, AT3G21340, AT4G16500, AT1G52200, AT3G45040, AT4G40020, MCA2, AT1G61400, NYE1, AT3G44980, AT4G19985, AT3G46360, AT5G42440,
cPT1, AT5G64830, AT5G39370, RK3, AT2G03130, AT2G20835, GL22, AT3G15250, AT2G34350, DCI1, RLP33, AT5G62140, AT1G59910, AT5G44920, Cand6, AT1G60830, AT5G58100, AT5G15050, CYP76C7, AT3G62280, RAD9, AT1G67050, RLP7, LCR24, MIR169h,
UBP16, AT2G21230, AT5G24610, AT1G30720, PDE312, INT3, AT4G04960, AT1G54200, AT4G01890, AT5G59270, AT1G56415, NiaP, AT1G10900, AT2G43610, AT1G29357, KTI1, AT3G62840, RABA1c, AT2G32905, AT1G34050, CNGC3, VDAC3, AT3G19120, VPS46.2, DDI1,
AT1G54700, HLECRK, AT2G37975, NGA2, BGLU27, GTR1, CYP718, AT1G61420, NUDX25, PSKR1, PDIL1-6, AT5G39920, AT5G51470, AFP3, AT1G78830, LPPepsilon1, AT1G48080, AT4G16630, AT1G28990, AT3G53170, WRKY53, OTP86, CPC, AT2G46380, AT1G79160,
DWF4, AT1G59835, AT1G04330, AT5G52370, AT5G62930, ORP1A, CRK31, AT3G04721, KEA4, AT1G33600, AT4G37710, AT3G53080, CYP78A8, AT3G18950, AT2G41440, AT3G17152, AT4G18460, AT1G21280, AT2G42360, AT2G28940, GAMMA CAL1, AT1G21281, AT1G58400, AT5G48020, AT1G65500,
AT5G48650, PBL1, emb1381, emb1967, MIR399a, AT1G09995, AT4G39630, AT3G27150, AT5G08450, AT3G01880, AT5G23510, AT3G44280, TMKL1, AT5G48540, XBAT33, SAUR21, AT4G35070, AT3G45440, KCS15, AT3G43250, AT3G59695, NAC001, AT2G03020, SOL1, AT3G59300,
WRKY11, NIMIN-2, AT1G03210, PUM23, LCR6, AT4G39235, AT5G41140, AT3G12100, AT4G31875, PUB23, AT2G29790, PDE149, CHI, NSN1, ABCB24, AT4G33620, AT1G17010, AT5G22780, AT1G17610, PA200, AT1G67410, GPAT9, RPA, AT1G14990, AT3G58300
